PMC6662509 SF3
Homo sapiens, Enrichr library PFOCR Pathways 2023

Study: PMC6662509
Set type: genes read from a pathway figure of a published paper
Resource: https://pfocr.wikipathways.org/

Genes (9):
FABP1, LPL, UCP1, PPARA, PLTP, CPT2, FABP3, UBC, ME1
